# cellular response to ergosterol (GO:1901625)

Organism: Homo sapiens
Source: miEAA, GO Annotations indirect mature

microRNAs (18):
hsa-miR-199a-5p, hsa-miR-199b-5p, hsa-miR-2110, hsa-miR-3150a-3p, hsa-miR-4260, hsa-miR-4271, hsa-miR-4302, hsa-miR-450a-2-3p, hsa-miR-4676-5p, hsa-miR-4725-3p, hsa-miR-5572, hsa-miR-575, hsa-miR-6077, hsa-miR-644a, hsa-miR-6763-5p, hsa-miR-6780b-5p, hsa-miR-6810-5p, hsa-miR-6857-5p
